Prinzmetal angina
Danio rerio, Alliance of Genome Resources disease annotations

A coronary artery vasospasm characterized by spasms of the coronary arteries that occur while at rest, generally late at night or early in the morning, resulting in severe chest pain with preserved exercise capacity.

Identifier: DOID:0111151
Synonyms: angina inversa; Prinzmetal's angina; Prinzmetal's variant angina; Prinzmetals angina; variant angina; variant angina pectoris
Parent terms: is a coronary artery vasospasm; is a intermediate coronary syndrome
Evidence codes: IEA electronic annotation

Associated genes (1):
- icam3 (intercellular adhesion molecule 3): marker via orthology, IEA based on ICAM1 (Hsa)
